Organism: Canis lupus familiaris
Source: Gene Ontology annotations
Aspect: molecular function
Evidence codes: IBA biological aspect of ancestor; IEA electronic annotation

Genes annotated directly (1):
- UMPS (uridine monophosphate synthetase): enables, IEA; IBA

GO term: orotidine-5'-phosphate decarboxylase activity
Catalysis of the reaction: H+ + orotidine 5'-phosphate = CO2 + UMP.
Identifier: GO:0004590
Parent terms: is a carboxy-lyase activity
